# (2R)-2-hydroxycarboxylate dehydrogenase activity

Organism: Gallus gallus
Source: Gene Ontology annotations
Aspect: molecular function
Evidence codes: IEA electronic annotation

Catalysis of the activity: a (2R)-2-hydroxycarboxylate + FAD + H+ = a 2-oxocarboxylate + FADH2.

Genes annotated directly (1):
- LDHD (lactate dehydrogenase D): enables, IEA

Identifier: GO:0140174
Parent terms: is a (2R)-oxo-acid reductase activity
